Organism: Gallus gallus
Source: Gene Ontology annotations
Aspect: cellular component
Evidence codes: IBA biological aspect of ancestor

Genes annotated directly (1):
- COL3A1: part of, IBA

GO term: collagen type III trimer
A collagen homotrimer of alpha1(III) chains; type III collagen triple helices associate to form fibrils.
Identifier: GO:0005586
Parent terms: is a fibrillar collagen trimer
